Organism: Gallus gallus
Source: Gene Ontology annotations
Aspect: biological process
Evidence codes: IBA biological aspect of ancestor; IEA electronic annotation

Genes annotated directly (3):
- CNKSR2 (connector enhancer of kinase suppressor of Ras 2): involved in, IBA; IEA
- INSYN1 (inhibitory synaptic factor 1): involved in, IEA
- MYO9A (myosin IXA): involved in, IEA

Further genes annotated to more specific terms (15):
- CADM1 (cell adhesion molecule 1)
- DLG3 (discs large MAGUK scaffold protein 3)
- ZDHHC12 (zinc finger DHHC-type containing 12)
- DLG2 (discs large MAGUK scaffold protein 2)
- C1QL2 (complement component 1, q subcomponent-like 2)
- PRICKLE1 (prickle planar cell polarity protein 1)
- DLG1 (discs large MAGUK scaffold protein 1)
- A0A8V0Z6U3
- RELN (reelin)
- CSMD2 (CUB and Sushi multiple domains 2)
- RAPSN (receptor associated protein of the synapse)
- CNTNAP1 (contactin associated protein 1)
- NRXN3 (neurexin 3)
- NRXN1 (neurexin 1)
- C1QL3 (complement C1q like 3)

GO term: postsynaptic specialization organization
A process that results in the assembly, arrangement of constituent parts, or disassembly of a postsynaptic specialization, a structure that lies adjacent to the cytoplasmic face of the postsynaptic membrane.
Identifier: GO:0099084
Synonyms: post synaptic specialization organization; post-synaptic specialization organization; postsynaptic specialization organisation
Parent terms: is a organelle organization; part of postsynapse organization
Child terms with annotated genes: postsynaptic density organization (15); postsynaptic specialization assembly (7)
